EZH1
Homo sapiens, miEAA, TransmiR Transcription factors precursor

microRNAs (5):
- hsa-mir-10396a
- hsa-mir-12136
- hsa-mir-3648-2
- hsa-mir-4485
- hsa-mir-663a
